MIER3 (Homo sapiens): relations recorded in MSigDB transcription factor motif sets

MIER3 has its expression controlled by HMGA1; MAZ; NF1; PAX4.